Set: SARS perturbation; 236 Up Genes from GEN3VA; Human airway epithelium (HAE) cells; Accession: GSE47961 Platform: GPL6480; Entry 2
Species: Homo sapiens
Database: Enrichr library COVID-19 Related Gene Sets 2021
Study: GSE47961
Set type: gene sets from coronavirus studies: infection signatures, host interactors and screen hits
Resource: https://maayanlab.cloud/covid19/

Genes (203):
AANAT, ACSM2B, AIM2, ALOX5AP, ALX1, ANAPC2, APBA1, APOBEC3A, ARG2, ARHGDIG, ATF3, BATF2, BHLHE22, CADM3, CCDC178, CCR8, CD55, CD83, CD84, CDH16, CDH5, CFC1, CHRNB3, CPXM1, CSH1,
CSRNP1, CTAG1A, CXCL10, CXCL11, CXCL2, CXCL3, CXCL8, CYTH4, DDIT3, DDX60, DDX60L, DEFB129, DNM1, DRD3, DUSP1, DUSP2, DUSP5, EDAR, EGR1, EGR2, EGR3, EGR4, EPSTI1, FADS2, FETUB,
FGF19, FOS, FOSB, FOXB1, FRG2, FRMD1, GADD45B, GALNT9, GEM, GFAP, GLDC, GLYCTK, GOLGA6L2, GPA33, GPR17, GPT, HEPACAM, HERC5, HHIP, HLF, HSPA6, HTR3C, IER2, IER3, IFI27,
IFI44, IFI44L, IFI6, IFIT1, IFIT2, IFIT3, IFITM1, IFNA6, IFNB1, IFNL1, IFNL2, IFNL3, IL12B, IL13RA2, IL20, IL33, IL6, INSM2, IRAK2, ISG15, JUN, JUNB, KCNN1, KCNQ4, KHDRBS2,
KLF15, KLF6, KRTAP10-10, KRTAP13-4, KRTAP4-6, KRTAP5-8, LAMP3, LAMP5, LSMEM2, MAB21L2, MOGAT1, MRC1, MX1, MX2, MYLK2, NKX6-3, NPB, NPBWR1, NPFFR2, NR0B2, NR4A1, NR4A3, NXNL1, OAS1, OAS2,
OAS3, OASL, OLFM1, OR10A5, OR10J5, OR13D1, OR1N2, OR3A3, OR4A15, OVOL1, P2RX5, PAEP, PAPPA, PARVG, PER1, PIANP, PIM3, PLA2G4C, PLA2G4F, PLCB2, PMAIP1, PNMA3, PNPLA5, PTH1R, PTX3,
RASD1, RCAN2, RESP18, RFPL1, RGR, RGS1, RIGI, RSAD2, RTN4RL2, S100Z, SAMD10, SCARA5, SCTR, SERPINA9, SLC24A2, SLC5A10, SLC5A2, SLC6A4, SLITRK1, SLITRK5, SLURP1, SNX31, SOX17, SPARCL1, SSTR2,
SSTR3, SV2B, TCEAL7, TEX19, THSD7A, TMEM255B, TNFAIP3, TNFAIP6, TNFSF13B, TOMM20L, TRAPPC3L, TWIST1, TYROBP, UGT1A8, UPB1, UPK3A, USP18, VIL1, WAS, WFDC9, WNT5A, XAF1, ZAN, ZBP1, ZBTB47,
ZFP36, ZFP42, ZNF385B
